ubiquitin conjugating enzyme activity (GO:0061631)
Caenorhabditis elegans, WormEnrichr library GO Molecular Function GeneRIF Predicted zscore

Set type: genes predicted for the term from their co-expression with genes already linked to it

Genes (200):
orc-2 Y48A6B.3 gnrr-2 wac-1.2 W03F8.4 T23G11.7 saps-1 K04C2.3 C05C10.5 rpb-6 arl-8 C53D5.5 cks-1 cpsf-4 F45H10.2 let-607 tram-1 cni-1 Y73E7A.6 pigu-1 tag-120 spat-1 F48C1.5 pqn-51 top-1
slrp-1 Y37E11AM.2 mog-3 cox-5A M01E5.3 T07A9.15 adbp-1 mag-1 sek-3 mbk-2 sftb-6 dhfr-1 oma-1 F49C12.11 C41D11.9 snr-6 glb-26 nuaf-6 bcl-7 rbm-22 E02H4.6 htz-1 sao-1 act-2 ccm-3
R05H5.3 xpo-2 ssna-1 ceh-21 C02B10.4 jamp-1 raga-1 pph-6 T05H4.11 Y111B2A.2 pph-4.2 W02D3.4 dib-1 ensa-1 atp-4 tost-1 ZK856.11 snr-1 prx-14 T13F2.2 rtfo-1 F54D10.5 Y71F9AL.10 W04G3.5 rpn-7
F09E5.11 idha-1 K03H1.7 rsp-4 mdt-18 dss-1 lin-37 sas-6 cyb-1 rib-2 mei-1 mom-5 rsp-8 cyb-3 anat-1 snr-4 emc-6 cgp-1 gln-6 taf-10 kin-10 ran-1 szy-2 Y66D12A.21 lig-4
hsb-1 C14C11.7 snap-1 rpb-7 cdc-73 let-70 fath-1 Y57E12AL.6 F13H10.8 eak-7 F52A8.1 goa-1 rsp-2 cmd-1 zipt-9 fkb-2 C27H6.8 Y54G11A.9 Y4C6B.1 clec-88 pbs-2 blos-4 ubc-18 unc-61 tbb-2
C02F5.13 rpb-10 dpy-30 D2030.8 cfim-1 aho-3 rsp-3 F43G9.13 rbx-1 T23F2.5 pal-1 ZK632.10 vdac-1 spcs-2 W01G7.4 W09G3.8 F25H2.4 mob-4 lsm-3 rpb-5 otub-1 mdt-19 rnp-4 Y39B6A.10 K04G2.4
lin-26 grp-1 evl-18 tag-321 K04G7.1 arv-1 vps-29 rnp-1 sam-4 ubc-13 T01C3.2 T28D9.1 snpn-1 K03H1.13 sur-6 his-72 tmem-258 hel-1 nbet-1 ubc-9 fdx-2 bath-41 ZC53.1 rsp-6 natc-3
nyn-2 T27A8.2 rfc-3 T28D9.4 npp-18 ZK484.3 rnp-7 F22B5.10 Y87G2A.18 K05C4.7 sup-17 ttr-53 smo-1 C25A1.1 ceh-38 snu-13 dlc-1 F32D1.7 mrg-1 Y65B4BL.7 csc-1 Y54E10BL.3 M01E5.4 snrp-3 Y57G11C.33
